GO term: regulation of transforming growth factor beta receptor signaling pathway
Species: Mus musculus
Database: Gene Ontology annotations
Description: Any process that modulates the frequency, rate or extent of activity of any TGF-beta receptor signaling pathway.
Identifier: GO:0017015
Synonyms: regulation of TGF-beta receptor signaling pathway; regulation of TGFbeta receptor signaling pathway; regulation of transforming growth factor beta receptor signalling pathway
Parent terms: is a regulation of transmembrane receptor protein serine/threonine kinase signaling pathway; is a regulation of cellular response to transforming growth factor beta stimulus
Regulates: regulates transforming growth factor beta receptor signaling pathway
Child terms with annotated genes: positive regulation of transforming growth factor beta receptor signaling pathway (33); negative regulation of transforming growth factor beta receptor signaling pathway (100)
Aspect: biological process
Evidence codes: IBA biological aspect of ancestor; IDA direct assay; IEA electronic annotation; IGI genetic interaction; IMP mutant phenotype; ISO sequence orthology; ISS sequence or structural similarity; TAS traceable author statement

Genes annotated directly (19):
- Cav3 (caveolin 3): acts upstream of or within, IMP PMID:21182936
- Dand5 (DAN domain family member 5, BMP antagonist): acts upstream of or within, IDA PMID:10208746
- Eng (endoglin): acts upstream of or within, TAS PMID:10625534 | involved in, ISO; IEA
- Folr1 (folate receptor alpha): involved in, IMP (occurs in embryonic fibroblast) PMID:21649587
- Glg1 (golgi apparatus protein 1): involved in, IBA
- Lats1 (large tumor suppressor): involved in, IMP PMID:21145499; IEA
- Lats2 (large tumor suppressor 2): involved in, IMP PMID:21145499; IEA
- Lox (lysyl oxidase): acts upstream of or within, IMP PMID:25715398
- Nrep (neuronal regeneration related protein): acts upstream of or within, IDA PMID:14985127 | involved in, IBA
- Pals1 (protein associated with LIN7 1, MAGUK family member): involved in, IMP PMID:21145499
- Smad3 (SMAD family member 3): acts upstream of or within, IDA PMID:11711431
- Smad7 (SMAD family member 7): involved in, IMP PMID:18952608; ISO
- Sox11 (SRY (sex determining region Y)-box 11): involved in, IEA
- Tgfbr3 (transforming growth factor, beta receptor III): involved in, IBA
- Tgfbr3l (transforming growth factor, beta receptor III-like): involved in, IBA
- Trim33 (tripartite motif-containing 33): involved in, ISS; ISO
- Zeb1 (zinc finger E-box binding homeobox 1): acts upstream of or within, IGI with Smad3 PMID:16824956
- Zfp703 (zinc finger protein 703): involved in, IDA PMID:21317240; IEA; ISO
- Zfyve9 (zinc finger, FYVE domain containing 9): acts upstream of or within, ISO

Genes annotated directly: involved in, IEA; ISO (4):
- Cep128 (centrosomal protein 128)
- Il17f (interleukin 17F)
- Itga3 (integrin alpha 3)
- Smad2 (SMAD family member 2)

Shown not to apply (1):
- Gdf2 (growth differentiation factor 2): involved in, IDA PMID:20406889

Further genes annotated to more specific terms (126):
- Lrrc32 (leucine rich repeat containing 32)
- Pmepa1 (prostate transmembrane protein, androgen induced 1)
- Zbtb7a (zinc finger and BTB domain containing 7a)
- Vasn (vasorin)
- Dnm2 (dynamin 2)
- Pbld2 (phenazine biosynthesis-like protein domain containing 2)
- Brms1l (breast cancer metastasis-suppressor 1-like)
- Nepn (nephrocan)
- Furin (furin, paired basic amino acid cleaving enzyme)
- Cd109 (CD109 antigen)
- Fbn2 (fibrillin 2)
- Gipc1 (GIPC PDZ domain containing family, member 1)
- Tgfb1i1 (transforming growth factor beta 1 induced transcript 1)
- Hipk2 (homeodomain interacting protein kinase 2)
- Myocd (myocardin)
- Spry1 (sprouty RTK signaling antagonist 1)
- Rnf111 (ring finger protein 111)
- Htra3 (HtrA serine peptidase 3)
- Snx25 (sorting nexin 25)
- Cripto (cripto, EGF-CFC family member)
- Il17rd (interleukin 17 receptor D)
- Pdpk1 (3-phosphoinositide dependent protein kinase 1)
- Eid2 (EP300 interacting inhibitor of differentiation 2)
- Twsg1 (twisted gastrulation BMP signaling modulator 1)
- Ryr1 (ryanodine receptor 1, skeletal muscle)
- Tsc22d1 (TSC22 domain family, member 1)
- Snx6 (sorting nexin 6)
- Nkx2-1 (NK2 homeobox 1)
- Strap (serine/threonine kinase receptor associated protein)
- Spred3 (sprouty-related EVH1 domain containing 3)
- Hdac2 (histone deacetylase 2)
- Cdkn1c (cyclin dependent kinase inhibitor 1C)
- Lemd3 (LEM domain containing 3)
- Sirt1 (sirtuin 1)
- Pin1rt1 (peptidyl-prolyl cis/trans isomerase, NIMA-interacting 1, retrogene 1)
- Adamtsl2 (ADAMTS-like 2)
- Ldlrad4 (low density lipoprotein receptor class A domain containing 4)
- Got1 (glutamic-oxaloacetic transaminase 1, soluble)
- Onecut2 (one cut domain, family member 2)
- Flcn (folliculin)
- Tgfb3 (transforming growth factor, beta 3)
- Fermt1 (fermitin family member 1)
- Lrp1 (low density lipoprotein receptor-related protein 1)
- Sin3a (SIN3 transcription regulator family member A)
- Tet1 (tet methylcytosine dioxygenase 1)
- Htra1 (HtrA serine peptidase 1)
- Prdm16 (PR domain containing 16)
- Skor2 (SKI family transcriptional corepressor 2)
- Trp53 (transformation related protein 53)
- Wnt1 (WNT family member 1)
- Emilin1 (elastin microfibril interfacer 1)
- Hdac1 (histone deacetylase 1)
- Bcl9l (B cell CLL/lymphoma 9-like)
- Lrg1 (leucine-rich alpha-2-glycoprotein 1)
- Gdf15 (growth differentiation factor 15)
- Chst11 (carbohydrate sulfotransferase 11)
- Spry2 (sprouty RTK signaling antagonist 2)
- Stk11 (serine/threonine kinase 11)
- Fbn1 (fibrillin 1)
- Sinhcaf (SIN3-HDAC complex associated factor)
- Hspa1a (heat shock protein family A (Hsp70) member 1A)
- Bambi (BMP and activin membrane-bound inhibitor)
- Bmp2 (bone morphogenetic protein 2)
- Cited2 (Cbp/p300-interacting transactivator, with Glu/Asp-rich carboxy-terminal domain, 2)
- Cdkn2b (cyclin dependent kinase inhibitor 2B)
- Cdh3 (cadherin 3)
- Smurf1 (SMAD specific E3 ubiquitin protein ligase 1)
- Ing2 (inhibitor of growth family, member 2)
- Zfp451 (zinc finger protein 451)
- Mtmr4 (myotubularin related protein 4)
- Cidea (cell death-inducing DNA fragmentation factor, alpha subunit-like effector A)
- Smurf2 (SMAD specific E3 ubiquitin protein ligase 2)
- Ppm1a (protein phosphatase 1A, magnesium dependent, alpha isoform)
- Rasl11b (RAS-like, family 11, member B)
- Men1 (multiple endocrine neoplasia 1)
- Itga8 (integrin alpha 8)
- Peg10 (paternally expressed 10)
- Snx1 (sorting nexin 1)
- Ints9 (integrator complex subunit 9)
- Arid4b (AT-rich interaction domain 4B)
- Sap30l (SAP30-like)
- Aspn (asporin)
- Suds3 (suppressor of defective silencing 3 homolog (S. cerevisiae))
- Usp15 (ubiquitin specific peptidase 15)
- Pbld1 (phenazine biosynthesis-like protein domain containing 1)
- Ppara (peroxisome proliferator activated receptor alpha)
- Pin1 (peptidyl-prolyl cis/trans isomerase, NIMA-interacting 1)
- Ski (ski proto-oncogene)
- Ovol2 (ovo like zinc finger 2)
- Smad4 (SMAD family member 4)
- Arid4a (AT-rich interaction domain 4A)
- Skil (SKI-like proto-oncogene)
- Pparg (peroxisome proliferator activated receptor gamma)
- Xbp1 (X-box binding protein 1)
- Onecut1 (one cut domain, family member 1)
- Stub1 (STIP1 homology and U-Box containing protein 1)
- Ing1 (inhibitor of growth family, member 1)
- Cav2 (caveolin 2)
- Wfikkn2 (WAP, follistatin/kazal, immunoglobulin, kunitz and netrin domain containing 2)
- Spred1 (sprouty protein with EVH-1 domain 1, related sequence)
- Thbs1 (thrombospondin 1)
- Brms1 (breast cancer metastasis-suppressor 1)
- Wfikkn1 (WAP, FS, Ig, KU, and NTR-containing protein 1)
- Rbbp4 (retinoblastoma binding protein 4, chromatin remodeling factor)
- Hsp90ab1 (heat shock protein 90 alpha (cytosolic), class B member 1)
- Fam89b (family with sequence similarity 89, member B)
- Adissp (adipose secreted signaling protein)
- Cilp (cartilage intermediate layer protein, nucleotide pyrophosphohydrolase)
- Sdcbp (syndecan binding protein)
- Crebbp (CREB binding protein)
- Zeb2 (zinc finger E-box binding homeobox 2)
- Hspa5 (heat shock protein family A (Hsp70) member 5)
- Axin1 (axin 1)
- Slc2a10 (solute carrier family 2 (facilitated glucose transporter), member 10)
- Smad6 (SMAD family member 6)
- Snw1 (SNW domain containing 1)
- Npnt (nephronectin)
- Spred2 (sprouty-related EVH1 domain containing 2)
- Ogt (O-linked N-acetylglucosamine (GlcNAc) transferase (UDP-N-acetylglucosamine:polypeptide-N-acetylglucosaminyl transferase))
- Nrros (negative regulator of reactive oxygen species)
- Sap30 (Sin3A associated protein 30)
- Ep300 (E1A binding protein p300)
- Rbbp7 (retinoblastoma binding protein 7, chromatin remodeling factor)
- Adam17 (a disintegrin and metallopeptidase domain 17)
- Veph1 (ventricular zone expressed PH domain-containing 1)
- Sap130 (Sin3A associated protein 130)
